# spinocerebellar ataxia 38

Organism: Rattus norvegicus
Source: Rat Genome Database disease ontology annotations
Evidence codes: ISO sequence orthology

An autosomal dominant cerebellar ataxia that is characterized by slowly progressive ataxia and nystagmus, presenting in mid-adulthood, and has material basis in mutation to the ELOVL5 gene.

Genes annotated directly (1):
- Elovl5 (ELOVL fatty acid elongase 5): ISO from OMIM; ISO from ClinVar PMID:25065913

Identifier: DOID:0050985
Synonyms: ELOVL5-RELATED CONDITION; SCA38; spinocerebellar ataxia type 38
Parent terms: is a autosomal dominant cerebellar ataxia
